Organism: Homo sapiens
Source: miEAA, miRTarBase mature

microRNAs (37):
hsa-miR-1200 hsa-miR-1276 hsa-miR-1321 hsa-miR-145-3p hsa-miR-153-3p hsa-miR-155-5p hsa-miR-18a-3p hsa-miR-219a-2-3p hsa-miR-219b-3p hsa-miR-2392 hsa-miR-26b-5p hsa-miR-2909 hsa-miR-299-5p hsa-miR-3145-3p hsa-miR-3162-5p hsa-miR-3185 hsa-miR-3605-5p hsa-miR-376a-5p hsa-miR-378a-5p hsa-miR-4311 hsa-miR-4324 hsa-miR-4709-3p hsa-miR-4739 hsa-miR-4753-5p hsa-miR-4756-3p
hsa-miR-4756-5p hsa-miR-4760-5p hsa-miR-5192 hsa-miR-544b hsa-miR-583 hsa-miR-6731-5p hsa-miR-6760-5p hsa-miR-6768-3p hsa-miR-7-5p hsa-miR-8061 hsa-miR-8069 hsa-miR-8085

microRNA set: POLE3
